Organism: Homo sapiens
Source: miEAA, NPInter mature

microRNAs (2):
- hsa-miR-186-3p
- hsa-miR-93-3p

microRNA set: NASP
